AHRR (aryl hydrocarbon receptor repressor)
Homo sapiens, ChEA3 tissue library, adipose

Content: genes co-expressed with the factor in samples of this tissue

Co-expressed genes (300):
PDIA4, GPRIN1, RIN1, NCS1, ABCC4, MTCL1, DZIP1, TARS1, STT3A, CLIP2, GPSM1, SHMT2, C14orf132, TPBG, HS3ST3A1, ELOVL4, PRKCA, SEC61A1, CKAP4, ZFP69B, FOXL1, MSANTD3, NIBAN2, TXNDC5, PDLIM4,
ATP8B2, KCTD17, PLXNA1, CANT1, RAI14, SYNJ2, RAB34, CALR, SSX2IP, RELL2, MAP1A, NUDT11, MMP14, HYOU1, SLC35F2, VASN, PLIN3, CALU, FRMD6, P4HB, CCDC74B, HSPA13, NAB2, IGF2BP3, POGLUT2,
SAMD15, FLNC, PHLDA1, B3GNT9, IFNWP19, SEC24D, ARSJ, CBARP, STX1A, PYCR1, TUBB3, CPLANE2, IFNE, GANAB, FKBP10, LRRC59, CHEK1, F2R, SCRN1, ZSCAN23, PTK7, C8orf88, FRMD5, COPG1, MINAR1,
ETV1, SARDH, IARS1, FZD1, LIMK1, ADAMTSL1, FSCN1, MEAK7, TBL2, ERCC2, ITGA2, BEND6, KIAA1549L, LMAN1, SERPINH1, PCDHGA11, CLDN11, POPDC3, TLCD3A, UBE2Z, SOX12, PRMT6, LRRC42, JAM3, TOMM34,
CNTNAP1, CCIN, GARS1, IPO7, AFAP1, CCDC74A, OSBPL3, TUSC3, FANCB, SLC7A1, HMGA2, EMC1, SPOCK1, DPY19L1, THSD4, DEPDC7, SEPTIN9, TWSG1, DDOST, GTF3C4, UTP25, CCDC78, TPST1, TMEM263, HIF1A,
CDCA4, RNF24, HHIPL1, STEAP1B, MTHFD2, TXLNA, ADAMTS6, PLOD3, UCK2, NACC1, PRRX2, HK1, VAT1L, EPRS1, BASP1, NAT14, SOCS5, ETV5, USP22, IGF2BP1, PMAIP1, P4HA2, OSMR, LLGL1, TSPAN5,
GPX8, FERMT1, NT5E, SH3BP4, HOMER3, VARS1, TRAM2, HOXB9, PDIA6, ETV4, ZNF497, TEKTIP1, KIF3C, ADAM10, AXL, MCFD2, ITGA5, LMNB2, FN1, IPO5, NRSN2, UGDH, COPB1, PRNP, RAB11FIP5,
KIF18A, C12orf75, YARS1, CEND1, ZNF560, SLC35B2, PSD3, SACK1G, ZNF668, C9orf50, SND1, MRGBP, EXT2, FAF2, ADAMTS14, BAG2, IKBIP, HYCC1, CAD, KIRREL1, GLI2, EVA1A, HSPA5, FAP, TMED7,
PSAT1, BRIP1, METAP1, MYOF, NIPSNAP1, EVC, RGS7, CHPF2, FLNA, MYO1B, LRP12, TES, SECTM1, HAGHL, ALDH18A1, FMN2, POLR3D, TPM4, MEIS3, IRAK1, CLIC4, SHROOM3, CCNE1, CBS, NEIL3,
ELK1, KCNK2, SSR3, RAB23, CIP2A, GPR39, IPO4, HCN2, SLC9A7, GPR156, BRSK1, COPB2, LRRC8E, PFKM, PPAT, FOXD1, SH2D5, TOX2, IER5L, LTBP1, YIPF5, CSMD2, ZNF425, THG1L, RUVBL1,
TMEM200A, KCTD5, P3H1, PANX1, MARS1, TEDC2, RPSAP52, MICAL2, SYNGR3, FJX1, NEK6, MBOAT7, CCDC136, LRRC73, SRPK1, SLC38A2, INSYN2B, CBX6, TNFRSF12A, EXT1, MINPP1, PLOD1, PLEK2, WDHD1, CTD-2228K2.1,
ZNF215, PVR, DDX31, HEATR6, HPDL, DDAH1, WDR46, ANKRD34A, KDELR2, CHST10, ZNF408, FAM167A, ALG2, LRRC8D, CTPS1, MYO1E, CAPRIN1, ASNS, SET, BCAT1, UBE2S, IKBKE, DNAAF5, ZBTB12, ARSB
